Relations of Homo sapiens SRFBP1 in curated interaction databases, through Pathway Commons

SRFBP1 interacts with AKR7L (BioGRID) [PMID 33961781]; ANOS1 (BioGRID) [PMID 33961781]; APEX1 (BioGRID) [PMID 34079125]; ARGLU1 (IntAct) [PMID 30698747]; ARHGAP23 (IntAct/BioGRID) [PMID 32203420]; ARHGEF19 (IntAct/BioGRID) [PMID 32203420]; AURKA (BioGRID) [PMID 32989298]; BYSL (IntAct/BioGRID) [PMID 26186194, 28514442, 33961781]; CBX3 (BioGRID) [PMID 34079125]; CD81 (IntAct) [PMID 26212323]; CDC14B (IntAct/BioGRID) [PMID 27880917]; COIL (BioGRID) [PMID 34079125]; DDX10 (IntAct/BioGRID) [PMID 26186194, 28514442, 33961781]; DDX23 (BioGRID) [PMID 34079125]; DUSP14 (BioGRID) [PMID 33961781]; ESR1 (IntAct/BioGRID) [PMID 31527615]; FBL (IntAct/BioGRID) [PMID 26186194, 28514442, 29568061, 33961781, 34079125]; FBXW5 (IntAct/BioGRID) [PMID 26186194, 28514442, 33961781]; H2AC11 (BioGRID) [PMID 33961781]; H2AC13 (BioGRID) [PMID 33961781]; H2AC15 (BioGRID) [PMID 33961781]; H2AC16 (BioGRID) [PMID 33961781]; H2AC17 (BioGRID) [PMID 33961781]; H2AC21 (BioGRID) [PMID 33961781]; H2BC10 (BioGRID) [PMID 34079125].
SRFBP1 interacts with H2BC4 (BioGRID) [PMID 34079125]; H2BC6 (BioGRID) [PMID 34079125]; H2BC7 (BioGRID) [PMID 34079125]; H2BC8 (BioGRID) [PMID 34079125]; H3-7 (BioGRID) [PMID 33961781]; H3C1 (IntAct/BioGRID) [PMID 29568061]; H3C10 (IntAct/BioGRID) [PMID 29568061]; H3C11 (IntAct/BioGRID) [PMID 29568061]; H3C12 (IntAct/BioGRID) [PMID 29568061]; H3C2 (IntAct/BioGRID) [PMID 29568061]; H3C3 (IntAct/BioGRID) [PMID 29568061]; H3C4 (IntAct/BioGRID) [PMID 29568061]; H3C6 (IntAct/BioGRID) [PMID 29568061]; H3C7 (IntAct/BioGRID) [PMID 29568061]; H3C8 (IntAct/BioGRID) [PMID 29568061]; H4C1 (BioGRID) [PMID 30804502]; H4C11 (BioGRID) [PMID 30804502]; H4C12 (BioGRID) [PMID 30804502]; H4C13 (BioGRID) [PMID 30804502]; H4C14 (BioGRID) [PMID 30804502]; H4C15 (BioGRID) [PMID 30804502]; H4C16 (BioGRID) [PMID 30804502]; H4C2 (BioGRID) [PMID 30804502]; H4C3 (BioGRID) [PMID 30804502]; H4C4 (BioGRID) [PMID 30804502].
SRFBP1 interacts with H4C5 (BioGRID) [PMID 30804502]; H4C6 (BioGRID) [PMID 30804502]; H4C8 (BioGRID) [PMID 30804502]; H4C9 (BioGRID) [PMID 30804502]; IPO5 (BioGRID) [PMID 35271311]; ITSN2 (BioGRID) [PMID 32203420]; LCOR (IntAct/BioGRID) [PMID 26496610]; LRRC15 (BioGRID) [PMID 33961781]; MAGEB2 (BioGRID) [PMID 33961781]; MYC (BioGRID) [PMID 35013218, 36424410]; MYCN (BioGRID) [PMID 35013218]; NIFK (BioGRID) [PMID 34079125]; NOP56 (BioGRID) [PMID 34079125]; NUP50 (BioGRID) [PMID 34079125]; OGT (BioGRID) [PMID 32994395]; PARP1 (BioGRID) [PMID 34079125]; PLCD1 (BioGRID) [PMID 33961781]; POLR1E (BioGRID) [PMID 34079125]; POLR1G (BioGRID) [PMID 34079125]; PRKN (BioGRID) [PMID 35256949]; PTEN (IntAct) [PMID 34591642]; RAB18 (BioGRID) [PMID 35271311]; RAF1 (BioGRID) [PMID 36244648]; RC3H1 (BioGRID) [PMID 30209976]; RC3H2 (BioGRID) [PMID 30209976].
SRFBP1 interacts with RPL31 (BioGRID) [PMID 34079125]; RPS16 (BioGRID) [PMID 33961781]; RPS24 (BioGRID) [PMID 34079125]; RPS3 (BioGRID) [PMID 33961781]; RPS6 (BioGRID) [PMID 34079125]; SELENBP1 (BioGRID) [PMID 33961781]; SLC2A4 (HPRD) [PMID 16647043]; SMPD4 (IntAct/BioGRID) [PMID 30021884]; SPCS1 (BioGRID) [PMID 33961781]; SRF (BioGRID/HPRD) [PMID 8083237, 15492011]; SSRP1 (BioGRID) [PMID 33961781]; TIPARP (BioGRID) [PMID 35439318]; TRIM25 (BioGRID) [PMID 29117863]; UTP4 (BioGRID) [PMID 34079125]; VIRMA (BioGRID) [PMID 29507755]; XRCC6 (BioGRID) [PMID 30585729]; ZC3H18 (BioGRID) [PMID 29298432]; ZNF330 (BioGRID) [PMID 34079125]; ZRANB1 (BioGRID) [PMID 35944360].